Gene list: Urinary Bladder Obstruction MP:0009552
Species: Mus musculus
Database: Enrichr library MGI Mammalian Phenotype Level 4 2024
Set type: genes associated with a phenotype
Resource: http://www.informatics.jax.org/

Genes (21):
Abhd17c, Ccnb1, Chd5, Chsy1, Cwc22, Erf, Fndc3b, Gstk1, Htr3a, Khsrp, Lrrtm2, Maf, Mocs2, Naa38, Nt5e, Rxfp2, Sbf1, Slc3a1, Spz1, Stag1, Trappc1
